# lung (part 4 of 5)

Organism: Sus scrofa
Source: TISSUES (Jensen lab), experiments channel; confidence from 1 to 5
Aspect: BrendaTissueOBO

One of the usually paired compound saccular thoracic organs that constitute the basic respiratory organ of air-breathing vertebrates.

Genes annotated directly: confidence 1, Aarhus; FAANG, continued:
GNL3, ZNF22, TP73, GATD1, ZNF410, PELP1, SPEF1, CTCF, SERPINB10, ZNF260, DNAJC19, IMMP1L, ECM2, TCF3, SPN, DHPS, C21orf91, OCEL1, LRRC59, PSMG2, SCAMP4, TIMM44, PKDCC, A0A5G2QXZ6_PIG, LARGE1,
HTD2, FADS1, HAUS8, RFESD, KLC4, AK7, C15orf40, TCP11L1, WIZ, NF2, DUSP14, THOP1, PNPO, ARMC8, WDR77, NDUFA11, TTC17, KLHDC8B, SIRT6, AQR, CRY2, STOML1, TNFAIP1, CNP, TMEM92,
CYB561D2, DOK2, CLASP1, KDSR, BCAR1, SLC25A39, FIBP, TRIP10, KCNMB2, LYPLA2, ZNF567, FADS2, IL11RA, TKFC, PPFIA1, STX10, LSM5, CIMIP2B, SYNE3, DHX34, PPP1R13B, SH3RF2, ABLIM3, UNG, SCARF1,
MRPS9, MIX23, TMEM132A, ARG1, FLAD1, EIF2AK4, TCIRG1, BLOC1S4, NOSIP, FAM111B, CLK4, NFATC3, NAF1, MBOAT1, RRP36, YJU2B, A0A480RQR3_PIG, KHK, CDC42EP2, ZNG1, P2RX4, COX16, ZCCHC9, ANO1, EVPL,
EPS15L1, INO80C, RNF25, OSBPL8, PLCB3, CYB561A3, CNKSR1, MRPL15, MARCHF2, ATG16L2, RGMB, CFAP77, VPS51, PEX7, B4GALT7, EVI2A, DOHH, TSEN34, H2BC5, ITPR1, ZNF12, SYVN1, PPP1R14C, GZF1, RILP,
CENPH, EPB41L4A, CBLL1, ZNF189, GALE, MEN1, UBR5, COIL, ASS1, CFAP210, ZDHHC1, GET3, FNIP1, ZNF638, MRPS18B, CHCHD10, ARL6IP4, HDGFL2, NUP43, SETD1A, BAD, ANKRA2, MMRN2, NTMT1, LOC100523964,
I3L7W9_PIG, MVB12B, PLCL2, VNN2, SLC12A2, PLEKHO2, ROM1, MARS1, FTSJ3, DDO, ZDHHC8, NDNF, KCNE3, ADAMTS1, FAM91A1, ALDH3B1, ZNF263, DDX46, METTL18, TOPBP1, KIF3A, NUDT22, MLLT1, TFDP1, HIC1,
COL16A1, SERPINB6, COL23A1, NT5C3A, AFAP1L1, MAGEF1, NARF, BRMS1, PLEKHH3, MAMDC2, TCF7, A0A287BKE9_PIG, MAN2A1, TOMM40L, SLC25A46, MCCC1, GMIP, CREB3L1, RAB2B, TPGS2, FADS3, SLC4A2, CSNK1G3, ZNF454, DDX27,
PSMG3, A0A5G2R996_PIG, TRMT10C, ARB2A, AGFG2, PPID, TSPAN17, HAUS1, IFT20, C11orf97, PIGH, NPM3, CIBAR2, PIH1D2, TSPAN18, SLC15A3, UEVLD, LPXN, SMYD3, KGD4, RAB7B, OSBP, CBX1, YAE1, GPATCH3,
CYB5D2, AGGF1, NOP14, ACAP2, NAA40, SYDE1, RASSF7, TRMT5, PEX3, ITGAE, SPR, FOXK1, MUL1, ARL3, COG3, MRPS28, HIPK2, RABEP2, ABCD3, USP20, PINK1, SPINDOC, LENG1, FAM177A1, TOR1A,
CACFD1, TGIF1, AP3D1, TM7SF2, HECW1, TBX21, CDA, MED11, DEDD2, RAB28, HSPA12B, RSPH4A, SNX15, MCC, ICOSLG, SIL1, TMX2, POU2AF3, K7GMK8_PIG, RFTN2, ELOC, PATL1, TIGD7, ECSIT, DNAI2,
TOP3B, MAB21L4, EPS8L2, SELENOM, HEATR6, PNKD, MYO1F, CIPC, RASA1, ANKRD54, FARSA, CS, C11orf68, ST8SIA4, FAN1, ARV1, AACS, EFEMP2, AKR1C1, FPGT, DRC1, SIRT2, MARCHF7, DEPP1, BBS2,
C18orf21, CARS1, C19orf53, SH3BP1, PTPN2, ZNF691, IQGAP2, RTKN, ZNF316, PPAN, LOC100516957, IL7R, KLC2, NANS, TSEN2, MUC15, C16orf89, GGCT, CTR9, FCGR1A, POLR2I, ZNF768, RUFY1, C6orf136, APC,
VPS26B, ARHGAP8, SDHAF2, RPL7L1, TMEM212, GNPDA1, VWA3A, LYRM1, CDK17, SCYL1, MOCS2, TMEM86A, CDKN2D, P4HTM, MTFP1, ARAP3, SNRNP27, GPR160, SWSAP1, B9D2, WDR18, GNA11, PRAM1, DTD2, AXIN1,
LRRC23, MED30, AARD, I3LPP0_PIG, ZNF408, AKIP1, CAPS, MED16, ATAD3A, ARL4D, EDEM1, PPP2R5E, LARP6, CEP120, ITIH3

Genes annotated directly: confidence 1, Array (287):
A0A287B5Q2_PIG, A0A287B6B5_PIG, A0A287BGX5_PIG, ADAM12, ADAMTS13, ADAMTS20, ADGRG5, ADGRL3, ADORA1, AFG1L, AKAP17B, ANK2, ANKRD34C, AOC1, AOPEP, APCDD1L, APOA4, ARFGEF3, ASIC1, ATP1A4, ATP2B3, ATP5MF, ATP6V1B2, BICDL1, BNC2,
BTD, C1QL4, CACNG4, CACNG8, CAND1, CASP8AP2, CCDC97, CCNT1, CD180, CHGA, CNNM2, COL11A2, COL22A1, COL2A1, CPLX1, CRHR1, CUX2, CYP3A22, DACT2, DCT, DCX, DNASE1L1, DNMT3B, DOC2A, DOCK11,
DPEP1, DPP10, EBF3, EIF1AD, EN2, EPHA4, EPHA5, EPHB3, ERBB4, ERGIC3, ERMAP, F10, F1RIK6_PIG, F8A1, FADS6, FAM120C, FAT3, FBXO33, FGF23, FIGN, FILIP1L, FOXN4, FOXP3, FRAS1, GABRP,
GAL3ST1, GALR3, GAP43, GAS2L3, GFRA1, GHRHR, GIGYF1, GLA, GPR52, GSG1L, GUCA2B, H2AC12, H2AC20, H2AW, HAMP, HCN3, HECTD2, HES7, HHAT, HIF1AN, HNF4A, HPSE2, HR, I3LAX9_PIG, ICA1L,
IGF2BP3, IKBKE, IKZF4, IL17F, ILDR1, INHA, KANK4, KCNC2, KCNC3, KCNIP2, KCNN3, KCTD3, KIAA1549, KLF8, LGALS7, LHFPL4, LOC100153205, LOC100153468, LOC100154128, LOC100156664, LOC100514909, LOC100521562, LOC100522225, LOC100522569, LOC100524431,
LOC100623255, LOC102164547, LOC102165849, LOC106504189, LOC110257159, LOC110259080, LRCH2, LRRC47, LRRIQ4, LRRN4, LRTM2, LSM1, LSMEM2, LTA, LYZL6, LZTS1, MAD2L1BP, MADCAM1, MAP3K7, MASTL, MBOAT2, MED24, MEGF6, MEX3A, MID1,
MIR105-1, MIR107, MIR1224, MIR133B, MIR1343, MIR181A-1, MIR182, MIR185, MIR192, MIR195, MIR210, MIR23A, MIR23B, MIR27A, MIR320, MIR326, MIR338, MIR342, MIR370, MIR383, MIR503, MIR574, MIR7-2, MIR874, MIR935,
MMP16, MMS22L, MTFR2, MYH1, NAB2, NAV3, NDEL1, NEMP2, NFASC, NGEF, NHS, NIPAL1, NIPAL4, NLRP12, NMNAT2, NOL3, NOVA1, NPPC, NRSN2, NTRK3, OR13G1, PABPC1L, PAPPA, PAX2, PCDH9,
PHACTR3, PHETA2, PIEZO2, PIP4P2, PIP5KL1, PLA2G2C, PLEKHG2, PLIN1, PLXNB3, POLD3, PON2, POPDC1, PPARGC1A, PRIMA1, PRM1, PROX1, PRR30, PRRT3, PSMB9, PSMF1, PTBP2, PTGER3, RELN, RLIM, RMI2,
RNF139, RNF150, RNF224, RNF41, RNFT2, ROBO2, ROR1, RTL1, SACK1A, SCAI, SCART1, SCML1, SDK1, SHANK1, SHISA9, SLC2A10, SLC5A9, SLC6A17, SLC7A9, SLC8A2, SNORC, SNX18, SOSTDC1, SPAG5, SPO11,
ssc-miR-1249, ssc-miR-150, ssc-miR-199b-5p, ssc-miR-296-5p, ssc-miR-30a-5p, ssc-miR-455-3p, ssc-miR-769-3p, SSTR5, ST8SIA1, SYCE2, SYT12, TAP1, TBC1D22B, TM4SF20, TMC7, TMEFF2, TMEM191C, TMEM229B, TMEM255A, TMEM278, TP23, TRARG1, TRIM9, TRPM6, TRPS1,
TRUB1, TTBK1, TUBB4A, UHRF2, USP22, UTP23, VAX1, VTN, WDR31, WT1, XKR6, ZBTB7C

Genes annotated directly: confidence 1, Aarhus | confidence 0, Array; FAANG (124):
ABCC3 ABCG1 ACAD10 ACKR2 ADAM28 ADAM8 ADIG AGBL5 ANKRD66 APEH APOA1 BPIFA1 C16orf58 CENPW CGRRF1 CHAD CIDEA CLDN10 CLMB CNST COL6A5 COMMD6 CRACR2A CTF1 DAP3
DAPP1 DDX51 DEF6 DTX3 DZIP1L EFNA5 EMID1 ERICH3 FBXL6 FBXO17 FERMT1 FGGY GAREM1 GEMIN2 GRTP1 HEMK1 HPS5 IGFALS IL34 INTS1 INTS5 KCTD11 KCTD17 KDM8 KIRREL3
KLHDC7A KLHL8 LAMC2 LIN37 LIN7B LOC100158011 LOC102164650 LOC641352 LTV1 MAD2L2 MAP3K8 MARK1 MARVELD2 MCM3 METTL25B MFAP3L MME MMP9 MYL1 NICOL1 NRDE2 NT5C NUDT6 PARS2 PEX6
PIP4K2C PLPP6 PLXNB1 PPP1R3D PPP2R3A PRSS12 PTGFR PTPN7 PUS3 PWP2 PYROXD1 RAB37 RAD17 RASGRP4 RFC5 RHPN2 RIPK4 RNF20 RSAD2 SAG SEC14L2 SEMA4A SEZ6L SGMS2 SGSM3
SLC45A4 SNTA1 SNX33 SSTR1 SUMF2 SUN1 TCHP THNSL2 TIAM1 TIMM29 TLE1 TMEM139 TNFRSF19 TRAF4 TRIM35 TRIM62 TRPV5 TUBA8 TUSC1 USP18 VANGL1 WNT5B ZNF629 ZNF777

Genes annotated directly: confidence 0, Array | confidence 1, FAANG (101):
KIF3B, NR2C2AP, ERICH1, CCDC137, EFCAB12, RRM2, RRN3, A0A5G2R0P8_PIG, HIRIP3, RFXANK, NAA38, ANP32E, ENOSF1, LANCL1, TCFL5, ORC6, RBM14, DDX23, PON1, CORO1A, CRTC3, IMPA1, SLC36A4, ATPAF2, TRIM13,
CHCHD5, IFNAR2, STK33, METTL1, EDDM3B, ASPN, DCTN6, MRPL12, CISD3, PPP1R13L, LOC110258087, MRPS30, PAOX, KCNRG, PPP1R35, DMAP1, PRDM6, C1orf54, NUDT16, LOXL2, BORCS5, FBXO25, GRAMD4, SUSD3, EVL,
GPRC5C, TOR1AIP2, PGAM5, DUS1L, UFM1, AK2, MICALL1, ROPN1L, AP1S1, CALHM2, ARHGEF40, PLOD3, NUP93, MARK4, PIP4K2B, CASP8, NUDT1, SEPHS1, TSFM, HAVCR2, LOC110255326, F1RWE6_PIG, DENND2B, MNMIP1, UPF2,
RPAP3, CRTAP, PPP3R1, PYGB, ID3, INO80E, PLIN3, GRAMD2B, HNRNPLL, AVEN, SIRT7, MACO1, TNFSF12, CNOT10, STK40, ABHD10, SGF29, SNX20, NRAP, IGFBP2, TRIM41, RASL12, SNRPD2, TMEM234, MRPL45,
CKM

Genes annotated directly: confidence 1, Array | confidence 0, FAANG (104):
- HPS1 (HPS1 biogenesis of lysosomal organelles complex 3 subunit 1)
- CEP85 (centrosomal protein 85)
- CNTLN (centlein)
- PPP1R9A (protein phosphatase 1 regulatory subunit 9A)
- GTF2IRD1 (GTF2I repeat domain containing 1)
- CCL24 (C-C motif chemokine ligand 24)
- KCNJ2 (potassium inwardly rectifying channel subfamily J member 2)
- RGS16 (regulator of G protein signaling 16)
- NLK (nemo like kinase)
- TTC33 (tetratricopeptide repeat domain 33)
- EEF1AKMT3 (EEF1A lysine methyltransferase 3)
- RNF217 (ring finger protein 217)
- MYBL1 (MYB proto-oncogene like 1)
- MTHFD2L (methylenetetrahydrofolate dehydrogenase (NADP+ dependent) 2 like)
- PI15 (peptidase inhibitor 15)
- FHL3 (four and a half LIM domains 3)
- CKAP2 (cytoskeleton associated protein 2)
- HOXA2 (homeobox A2)
- MAPK10 (mitogen-activated protein kinase 10)
- CARF (calcium responsive transcription factor)
- SACM1L (SAC1 like phosphatidylinositide phosphatase)
- ZNF184 (zinc finger protein 184)
- MPPE1 (metallophosphoesterase 1)
- KALRN (kalirin RhoGEF kinase)
- CABCOCO1 (ciliary associated calcium binding coiled-coil 1)
- KANSL3 (KAT8 regulatory NSL complex subunit 3)
- ALG8 (ALG8 alpha-1,3-glucosyltransferase)
- ZNF862 (zinc finger protein 862)
- RGS6 (regulator of G protein signaling 6)
- BAG2 (BAG cochaperone 2)
- LOC100515534 (ubiquitin carboxyl-terminal hydrolase 42)
- GPR180 (G protein-coupled receptor 180)
- TMEM26 (transmembrane protein 26)
- CYGB (cytoglobin)
- TPPP (tubulin polymerization promoting protein)
- PLEKHH2 (pleckstrin homology, MyTH4 and FERM domain containing H2)
- RASSF4 (Ras association domain family member 4)
- RAD18 (RAD18 E3 ubiquitin protein ligase)
- NUDCD1 (NudC domain containing 1)
- RWDD2A (RWD domain containing 2A)
- TP53BP1 (tumor protein p53 binding protein 1)
- MBP (myelin basic protein)
- NCAPG2 (non-SMC condensin II complex subunit G2)
- DENND1A (DENN domain containing 1A)
- DSPP (dentin sialophosphoprotein)
- DIABLO (diablo IAP-binding mitochondrial protein)
- GPATCH2 (G-patch domain containing 2)
- PCGF5 (polycomb group ring finger 5)
- KCNMA1 (potassium calcium-activated channel subfamily M alpha 1)
- PLXNA4 (plexin A4)
- GTPBP2 (GTP binding protein 2)
- CENPM (centromere protein M)
- ZNF800 (zinc finger protein 800)
- SLC25A35 (solute carrier family 25 member 35)
- IREB2 (iron responsive element binding protein 2)
- POLH (DNA polymerase eta)
- LAMA2-2
- LCAT (lecithin-cholesterol acyltransferase)
- ADAMTS12 (ADAM metallopeptidase with thrombospondin type 1 motif 12)
- DGKQ (diacylglycerol kinase theta)
- NLRC5 (NLR family CARD domain containing 5)
- TMEM175 (transmembrane protein 175)
- HEXD (hexosaminidase D)
- USP40 (ubiquitin specific peptidase 40)
- CYP2A19 (cytochrome P450 family 2 subfamily A member 19)
- WNT10B (Wnt family member 10B)
- POPDC2 (popeye domain cAMP effector 2)
- C7orf25
- KCNQ4 (potassium voltage-gated channel subfamily Q member 4)
- DNM3 (dynamin 3)
- PERP (p53 apoptosis effector related to PMP22)
- VASH2 (vasohibin 2)
- DCAF17 (DDB1 and CUL4 associated factor 17)
- STOX2 (storkhead box 2)
- RIMS1 (regulating synaptic membrane exocytosis 1)
- SDCCAG8 (SHH signaling and ciliogenesis regulator SDCCAG8)
- FHOD3 (formin homology 2 domain containing 3)
- LRRC27 (leucine rich repeat containing 27)
- LOC100624226 (tumor necrosis factor receptor superfamily member 10A)
- SPATA17 (spermatogenesis associated 17)
- NAALADL2 (N-acetylated alpha-linked acidic dipeptidase like 2)
- RTN4R (reticulon 4 receptor)
- EEFSEC (eukaryotic elongation factor, selenocysteine-tRNA specific)
- ATRNL1 (attractin like 1)
- CSTF2T (cleavage stimulation factor subunit 2 tau variant)
- DNAH12 (dynein axonemal heavy chain 12)
- PDE9A (phosphodiesterase 9A)
- SYNGAP1 (synaptic Ras GTPase activating protein 1)
- PDSS2 (decaprenyl diphosphate synthase subunit 2)
- PRUNE2 (prune homolog 2 with BCH domain)
- CPT1B (carnitine palmitoyltransferase 1B)
- SLC16A10 (solute carrier family 16 member 10)
- RNASE1 (ribonuclease A family member 1, pancreatic)
- FOXP2 (forkhead box P2)
- KLHL22 (kelch like family member 22)
- INSC (INSC spindle orientation adaptor protein)
- FGD6 (FYVE, RhoGEF and PH domain containing 6)
- CES3 (carboxylesterase 3)
- PLK1 (polo like kinase 1)
- A0A5G2QED1_PIG
- CIART (circadian associated repressor of transcription)
- DCP1B (decapping mRNA 1B)
- SPATS2 (spermatogenesis associated serine rich 2)
- TMEM62 (transmembrane protein 62)

Genes annotated directly: confidence 1, Aarhus | confidence 0, FAANG (162):
I3LEF0_PIG, DNPH1, KRT5, MST1, NUDT18, VPREB1, CRACR2B, SPIRE1, CEP44, GCHFR, PDRG1, MARCHF1, PLPPR3, RHEX, PACSIN3, FN3K, METTL22, ANKRD35, MYL2, HMMR, AK6, KRT4, LRRC14, CCR7, MKI67,
CDH3, EBI3, ZFAT, TNNC1, TECPR1, CKMT1A, ZNF628, ALDH1A3, HDAC10, NUDCD2, ANKRD33B, AIMP2, HES4, TUT1, DCDC2B, LSM14B, RRP12, DOLK, TIRAP, NIPAL2, PELI1, FAM180A, PGC, CUL9, ALG12,
LOC100620532, CCDC91, MXD3, I3L9K8_PIG, TMEM186, RASAL3, LOC100738479, PIP5K1C, LOC100627762, LDHD, LENG9, MIPEP, PRELID2, NFIA, BHLHA15, LOC100738508, CSTPP1, BRF2, ADAMTSL2, WDR54, ANGPT4, PXYLP1, TRPM4, PADI2, SAC3D1,
HK2, MPND, TEX30, GAR1, LOC100520117, DHRS13, CCDC88B, CLCA1, PKP3, SLC37A2, LYL1, ACAP1, TRIM45, ZNF568, CLIC6, CDCA4, XCL1, SLC7A1, NRSN1, ANXA13, IRX3, CDYL2, MAP1S, LOC100525275, EVC,
KMT5B, VNN1, LOC100510917, ZNF783, VPS13C, POLR1C, IGSF5, LOC110255209, APBB3, LOC102164731, CCDC86, MOGS, LOC100621389-2, LOC110255267, ZNFX1, ALDH1B1, ZFYVE16, TMEM163, LRRC75A, UHRF1, CCDC181, SMAD5, SAT2, PIGF, UBOX5,
ATP6V0A1, WEE1, SLC26A2, ZNF646, MDP1, GNMT, C16orf87, CTXN1, PELI3, BMPR1B, CALHM6, HAGHL, CDHR4, ASGR2, CCDC89, AMPD3, MYL11, ADRA2C, DMAC2L, ECRG4, PLEKHA4, DOK6, SPOUT1, DEPTOR, F1SL35_PIG,
LOC100627466, GNG13, NUBPL, QTGAL, B3GALT6, AKAP5, DEGS2, BATF3, RHOV, LOC100516084, ZNF576, MIPOL1

Genes annotated directly: confidence 0, Aarhus; Array (81):
- ADAMTS5 (ADAM metallopeptidase with thrombospondin type 1 motif 5)
- ADCK1 (aarF domain containing kinase 1)
- AMER1 (APC membrane recruitment protein 1)
- APOO (apolipoprotein O)
- ARNT2 (aryl hydrocarbon receptor nuclear translocator 2)
- ASPHD2 (aspartate beta-hydroxylase domain containing 2)
- ATP1B2 (ATPase Na+/K+ transporting subunit beta 2)
- BCORL1 (BCL6 corepressor like 1)
- C4H1orf162 (chromosome 4 C1orf162 homolog)
- CD40LG (CD40 ligand)
- CDH7 (cadherin 7)
- CEACAM16 (CEA cell adhesion molecule 16, tectorial membrane component)
- CENPA (centromere protein A)
- CLCN5 (chloride voltage-gated channel 5)
- CLDN23 (claudin 23)
- CLEC12A (C-type lectin domain family 12 member A)
- CPSF4 (cleavage and polyadenylation specific factor 4)
- CPXM1 (carboxypeptidase X, M14 family member 1)
- CSF2 (colony stimulating factor 2)
- CSKMT (citrate synthase lysine methyltransferase)
- CYSLTR1 (cysteinyl leukotriene receptor 1)
- DCSTAMP (dendrocyte expressed seven transmembrane protein)
- EDA (ectodysplasin A)
- FBXL18 (F-box and leucine rich repeat protein 18)
- FCGBP (Fc gamma binding protein)
- FCMR (Fc mu receptor)
- FFAR2 (free fatty acid receptor 2)
- GAB3 (GRB2 associated binding protein 3)
- GFAP (glial fibrillary acidic protein)
- GFOD1 (Gfo/Idh/MocA-like oxidoreductase domain containing 1)
- GPR173 (G protein-coupled receptor 173)
- HAUS7 (HAUS augmin like complex subunit 7)
- HDAC8 (histone deacetylase 8)
- ILDR2 (immunoglobulin like domain containing receptor 2)
- KCNN4 (potassium calcium-activated channel subfamily N member 4)
- LOC100516891
- LOC100737912 (uncharacterized LOC100737912)
- LRRC24 (leucine rich repeat containing 24)
- MT1A (metallothionein 1A)
- MYCL (MYCL proto-oncogene, bHLH transcription factor)
- NCAPG (non-SMC condensin I complex subunit G)
- NEK8 (NIMA related kinase 8)
- NPFF (neuropeptide FF-amide peptide precursor)
- ORC1 (origin recognition complex subunit 1)
- P2RY10 (P2Y receptor family member 10)
- PAK6 (p21 (RAC1) activated kinase 6)
- PAX5 (paired box 5)
- PDE1B (phosphodiesterase 1B)
- PGAM2 (phosphoglycerate mutase 2)
- PGLYRP1 (peptidoglycan recognition protein 1)
- PHETA1 (PH domain containing endocytic trafficking adaptor 1)
- PHKA1 (phosphorylase kinase regulatory subunit alpha 1)
- PLPP7 (phospholipid phosphatase 7 (inactive))
- POU6F2 (POU class 6 homeobox 2)
- PRICKLE3 (prickle planar cell polarity protein 3)
- PYROXD2 (pyridine nucleotide-disulphide oxidoreductase domain 2)
- REEP6 (receptor accessory protein 6)
- RNF222 (ring finger protein 222)
- RTN4IP1 (reticulon 4 interacting protein 1)
- SCML4 (Scm polycomb group protein like 4)
- SH2D7 (SH2 domain containing 7)
- SLC13A4 (solute carrier family 13 member 4)
- SLC16A13 (solute carrier family 16 member 13)
- SOBP (sine oculis binding protein homolog)
- SPHKAP (SPHK1 interactor, AKAP domain containing)
- STAT4 (signal transducer and activator of transcription 4)
- TLCD1 (TLC domain containing 1)
- TLR9 (toll like receptor 9)
- TRMT2B (tRNA methyltransferase 2 homolog B)
- TSSK4 (testis specific serine kinase 4)
- TUBB1 (tubulin beta 1 class VI)
- TXK (TXK tyrosine kinase)
- TYW5 (tRNA-yW synthesizing protein 5)
- VAMP1 (vesicle associated membrane protein 1)
- VDR (vitamin D receptor)
- XRCC3 (X-ray repair cross complementing 3)
- ZNF182 (zinc finger protein 182)
- ZNF2 (zinc finger protein 2)
- ZNF514 (zinc finger protein 514)
- ZNF697 (zinc finger protein 697)
- ZNF81 (zinc finger protein 81)

Genes annotated directly: confidence 0, FAANG (336):
C16orf70, QTRT1, LOC100738050, A0A287A642_PIG, REC114, FRK, PLEKHB1, E2F8, SESN2, WNT11, PLPPR2, CCDC112, ZSCAN2, SAL1, RAD51C, HLA-DOB, CACNB1, LOC106505000, ZNF614, DNAAF5, ABT1, LOC106504547, NRG4, WDR81, LOC100622710,
ATCAY, C8orf48, APOF-2, POLR3G, EXOC3L2, CCR2, NR1H4, IRX5, GCSAM, UPF3A, TTC29, SETD9, ALG14, CEP57L1, LEPR, PDE6C, MAP3K7CL, CALR3, LOC100154423, DDX11, DLEC1, LOC100739498, NPR3, DLG4, ICOS,
PCDHGB5, ZKSCAN1-2, SELE, CCDC175, ZMYND12, LOC100517285, TAF1C, ZNF554, FZD9, GYPA, GRID1, TEX26, SLC44A5, TXNDC16, CIMIP2C, KIAA0825, PCED1B, NT5M, C2orf88, ENPP3, AXDND1, CLIP4, HS3ST1, AVIL, COQ10A,
IFT74, SPMI, CRTAM, MPST, MCM5, LOC100517025, UGT2B31, RASD1, NDUFAF6, ZNF10, AHSP, PUSL1, ACD, NEK3, DND1, CAD, SIMC1, I3LPG1_PIG, ETV4, TNP2, PIGS, TRBV27, LOC100624094, MCT7, TMEM143,
HSD17B6, THAP9, CFAP206, MYOM1, P2RY11, ZSCAN9, NADSYN1, PDE4A, SLC25A15, SRP14, CLEC1B, MEIG1, MS4A8, LMNTD1, GDPD3, CAPS2, METTL15, OVOL1, RALGPS2, GHDC, TMOD4, UBE3D, ADSS1, BRCA2, PPM1E,
IL10, TNNT1, LOC100525227, LOC100516355, MCF2L2, C15orf41, LOC100627241, PLB1, CASQ1, VXN, PSORS1C2, CHAC2, DMRTA1, TRBV19, ZNF502, ZNF546, ARHGEF19, MYOZ1, NR2E1, PMFBP1, ARMC2, FYB2, HOXC6, EXOC3, DKK1,
CABYR, PGGHG, INSYN1, DNAH1, HIF3A, NTF3, HDAC11, TMEM178A, TPBG, ADGRG3, OTUB2, FAM216A, CYP4F8, SULT2A1, RGL3, C11orf74, I3LSZ9_PIG, ENKD1, VPS50, CCDC110, PAPLN, WDR17, MAP4, HACD1, SEMA6C,
PPM1H, F1RKN1_PIG, EVA1A, CDO1, IL20RA, LOC100625890, MCOLN3, SASS6, C6orf52, PHKG1, FGF9, TUBD1, SNCG, HES2, EXOC3L4, GCFC2, LOC100739480, ZBTB40, B3GALT1, CCNE1, PTGIR, LOC396905, CD207, DMTN, SERPINB5,
CAMK2A, FAM124A, CCDC180, PLEKHA7, LOC100736569, DMP1, PTN, KLF15, FAM25A, GSTA1, LOC102165642, MGARP, FANCL, HTRA2, MORN1, RNF39, TMEM61, ME1, ZSWIM2, GAS2L2, ITGB1BP2, ABCD4, SMYD4, CDH18, AREG,
CNGA4, ERI1, CORO2A, LOC102162791, MASP1, GEMIN7, TSHR, ABHD18, SAMD3, LOC106505010, IGFBP1, HSBP1L1, TIAM2, PGAP4, ZFP37, ZFAND1, SERPINI1, SKA1, NRG1, BRSK1, EGFLAM, FOXJ2, ZNF165, LOC102166225, GPR156,
NFE2L3, TBC1D32, ZNF112, EXTL2, CMKLR2, MCM10, TAS1R3, GPR161, LOC100624035, CHIT1, CPT1C, SDHAF3, ZSWIM3, NMB, BEND6, SLC37A3, KCNE4, IL12RB2, TMEM232, FAAP24, GNAT1, ERCC2, TRIB3, SIRPA, SHPK,
ARL13B, CHAF1B, RCCD1, DPYSL3, RNF32, BORA, ZNF569, COA7, SYCP2, RRAGD, SPINK2, KLF16, ZNF791, CCDC77, LRRC36, TLR6, DMAC1, TFB2M, VARS1, PSP-I, BARX2, SDR39U1, MYH7B, DENND1C, FKBPL,
SRD5A1, IL1B, PCDHGB1, DSCC1, C13H3orf52, CCR4, ZBED8L, DNMT3L, CGAS, LRRC61, MAP3K19, BANF1, FLACC1, ATP6AP1L, TGM5, PEX10, SMKR1, C19orf44, SLC4A11, SH2D2A, LOC100157017, TTC12, SDR42E1, PRDM11, TSHZ3,
MND1, ISCA1, PRDM8, LOC100624806, CYP27B1, ZFAND4, LOC100626731, KCNAB1, PPP1R36, C14orf93, LOC100736623

Genes annotated directly: confidence 0, Aarhus | confidence 1, Array; FAANG (185):
A0A287BQ31_PIG, ADGRL1, ADORA2A, ANAPC1, ANAPC10, ANGPT2, ANKRD13C, ANKRD28, ARHGAP24, ARSJ, ASB7, ATAD2B, ATG2B, ATP23, B3GALNT2, BDH2, C2orf76, C5orf34, CBX5, CC2D2A, CCNJ, CD109, CDK20, CDK7, CEP126,
CES1, CHN1, CHN2, CLMP, CMTR1, CORO2B, CSNK1G1, CTDNEP1, CTNS, DCLK2, DDX10, DENND1B, DGKA, DGKH, DHDDS, DHX35, DHX57, DKK2, DMTF1, DNAH11, DNMBP, DOCK7, DPH5, DTNB, DTWD1,
DUSP5, DYNC2H1, ECHDC2, EFCAB7, ENO4, F1RHI4_PIG, FAM13C, FANK1, FAP, FAR2, FCF1, GSTA4, HERC4, HGF, HPSE, I3LM43_PIG, ICE2, IKBIP, IL1A, ING2, IRAG1, IRAK2, ITGA2, IYD, JMY,
KDM4C, KIAA1671, LCORL, LMBR1, LOC100515837, LOC100524144, LOC100620521, LRRC40, MAPDA, MAPKBP1, MBD5, MCM8, MEGF9, MIEF1, MLLT3, MPHOSPH9, MRE11, MTPAP, MYEF2, NAA25, NAA35, NCAPD2, NIF3L1, NOC3L, NR2C1,
P2RX5, PAH, PANK4, PARL, PARP11, PARP16, PARP8, PCDH17, PDE7B, PFKFB2, PIGN, PIKFYVE, PLCB4, PLOD2, POLI, POLR1H, POT1, PRDM4, PRKG1, PRRX2, PTCH1, PTPN4, PUS10, PXDN, QTMAN,
RASA2, RBM48, REST, RFWD3, RGS5, RHNO1, RHOT1, RHOU, RIPOR1, RPAP2, RPP40, SARM1, SCMH1, SEC22A, SEMA3D, SESTD1, SETDB2, SGSH, SH3PXD2B, SLC11A1, SLC25A13, SLC25A27, SLC35B3, SLC38A6, SLC9A8,
SMO, SNAPC1, SPATA6, SPG11, SRGAP1, ST7, TADA2A, TARBP1, TBCK, TCTN1, THBS2, TINF2, TIPIN, TMEM67, TRIT1, TSEN15, TTC39C, TTLL5, TXNRD2, UCHL5, UGGT1, VDAC3, VPS13A, VTI1A, WSCD1,
ZBTB39, ZC3H12C, ZDHHC2, ZFPM2, ZMYM4, ZNF280B, ZNF385B, ZNF521, ZNF606, ZNF792

Genes annotated directly: confidence 3, Aarhus; Array; 1 more (19):
- A2M (alpha-2-macroglobulin)
- ACTB (actin beta)
- ANXA2 (annexin A2)
- B2M (beta-2-microglobulin)
- CAV1 (caveolin 1)
- CFL1 (cofilin 1)
- EEF1A1 (eukaryotic translation elongation factor 1 alpha 1)
- EPAS1 (endothelial PAS domain protein 1)
- GNAS (GNAS complex locus)
- HLA-DRA
- ITM2B (integral membrane protein 2B)
- RPL4 (ribosomal protein L4)
- RPS12 (ribosomal protein S12)
- RPS3 (ribosomal protein S3)
- SFTPA1 (surfactant protein A1)
- SFTPB (surfactant protein B)
- SFTPC (surfactant protein C)
- TMSB10 (thymosin beta 10)
- VIM (vimentin)

Genes annotated directly: confidence 1, Aarhus; Array | confidence 0, FAANG (118):
EXOSC6 ZNF462 RUNX1 PDGFRL ZXDC UGCG GUCY1A2 TSPAN11 COL21A1 UBTD2 ZNF518B WDR7 WDR19 CCDC71L FYRD1 TOP2A MROH1 TMED8 HDHD2 IL17D BBC3 SMARCC1 PARP12 AGL FICD
NPAS2 GMPPA FJX1 STON2 TMEM41B GMPR2 POC1B GOLGA1 P2RY13 HMG20A CD4 FBRSL1 CAPZA2 SLC38A12 SLC19A1 SLC2A12 NRARP IGSF3 DOCK10 INPP5K FASTKD4 SENP5 ELAPOR1 TET3 MCM2
ZNRF3 TNFRSF11A C1GALT1 CCDC66 NTN1 PTPRD PANK1 FZD5 HDAC9 ANKRD6 HERC1 EDC4 RIGI SETDB1 OXR1 WDR35 SLC35B1 TTC31 SLC22A23 TRIM14 PXMP4 PLK4 ASB1 OBI1 TCAF1
METTL4 RPS6KA5 ADCK5 TMEM37 ACP2 STXBP5 SLC12A6 BMP3 MRPL53 MSI2 BACE2 AP5Z1 FPGS MAML2 LRIG2 ZNF618 RANBP10 GTF3C4 ADRA2A BICD1 MITF SCFD2 RAB19 PKNOX2 DIPK1A
SLC7A8 CIITA PIGB PRKAA1 MSANTD2 FBXO6 APAF1 EVI5 BTAF1 CSPG4 NIT1 PMPCB COX15 TTF2 NT5DC2 TMCC1 NRM SIAE

Genes annotated directly: confidence 0, Aarhus; FAANG | confidence 2, Array (6):
- IGF1 (insulin like growth factor 1)
- IKZF2 (IKAROS family zinc finger 2)
- INO80D (INO80 complex subunit D)
- MGA (MAX dimerization protein MGA)
- RYR2 (ryanodine receptor 2)
- UBN2 (ubinuclein 2)

Genes annotated directly: confidence 2, Aarhus; FAANG (258):
A0A5G2R9C4_PIG ABHD17A ADGRE1 ALDH1A1 API5 ARHGAP1 ATP5F1D AZIN1 BLVRB BTBD2 BTF3 C2H11orf58 CA4 CACYBP CALM3 CALR CANX CAPN1 CAPNS1 CAST CAT CCDC124 CCNL1 CD151 CD82
CDC37 CDK2AP2 CEMIP2 CHD3 CHRAC1 CHTOP CIRSR CISD2 CLTB CMTM8 CNN1 CNN2 COL1A1 COMMD9 COPE CORO1B COX8A COXFA4 CSNK1A1 CSRP1 CTNNA1 CTSW CWC15 CXCL14 CYSTM1
DBI DDB1 DIAPH1 DKK3 DNAJB1 DNAJB6 DNASE2 DNM2 DRAP1 DSTN ECSCR EGR1 EHD2 EIF2S2 EIF3G EIF4G2 ELAVL1 ENPP6 ERBIN ETF1 F1RWB7_PIG F1SHL4_PIG F1SMF9_PIG FAM162A FAM32A
FBL FHOD1 FKBP2 FKBP8 FKBP9 FLVCR2 FOLR1 G3BP2 GIMAP4 GLRX GNS GRK2 HEXB HIGD1B HMGN2 HNRNPA0 HNRNPA3 HNRNPH2 HNRNPM HNRNPR HNRNPUL2 HSD17B11 HSPA9 HTATIP2 I3LTW5_PIG
ICAM1 IDH1 IFITM1 ILF2 ILF3 ISCU KAT2B KHSRP KLC1 KXD1 LAP3 LAT2 LDHA LDHB-2 LHFPL6 LMAN2 LMO2 LOC100521680 LOC100524239 LOC100621287 LOC100737981 LOC102163533 LSM7 MACROH2A1 MAN2B1
MAP2K2 MAPKAP1 MAT2A MATR3 MBD3 MGAT1 MGAT4B MICOS10 MIDN MISP3 MKNK2 MRPL24 MRPL28 MRPL40 MRPS33 MTA2 MYO1C MYZAP NAP1L4 NDUFA13 NDUFA2 NDUFB7 NET1 NHP2 NPM1
NR1H3 NSA2 OSBPL9 PAIP2 PAM PDHB PDLIM1 PDLIM2 PFDN1 PFDN5 PHC2 PKN1 POLR2E PPP1CA PPP1R14B PPP1R18 PPP2CA PRDX2 PRDX5 PRDX6 PRELID1 PRKACA PRKCSH PRPF19 PRXL2A
PSMA1 PSMC3 PSMD13 PSMD4 PSMG4 PTBP1 PTPN6 PTPRCAP PTPRM PTS RAB11B RAB8A RAD23A RAP1A RARRES1 RBBP4 REEP5 RHOC RHOG RNASEH2C RPL15 RPL18 RPL18A RPL29 RPN2
RPS13 RPS15 RPS17 RPS21 S100A1 S100A8 SAFB SAR1B SDHD SEC13 SELENOK SEPTIN10 SEPTIN4 SERPING1 SF3B2 SLC44A2 SNAPIN SNRNP70 SNRPD3 SNRPF SPTBN1 SQSTM1 SSU72 STK11 STMN1
STRAP STXBP2 SUMO3 TACC2 TAF1D TAF7 TALDO1 TBCA TBX2 TECR TF TGFBI TMED7 TMED9 TMEM208 TMEM258 TRAPPC5 TRIR TUBA1A UBAP1 UBC UBE2E2 UBE2I UBQLN1 UQCRQ
VAMP8 VAT1 VDAC1 VEGFB WBP2 WDR83OS ZC3H11A ZFAND6

Genes annotated directly: confidence 2, Aarhus; Array | confidence 3, FAANG (10):
DCN, TAGLN, RPS6, FMO1, TXNIP, HBB, PPIA, RPL12, S100A12, TAGLN2

Genes annotated directly: confidence 1, Aarhus | confidence 2, Array; FAANG (27):
ANGPTL2 AP3M1 APEX1 CAP1 CCNY DECR1 ERG GLT8D1 GTF2A2 H3-3A ISM1 KMT2E LUM MDH1 MRPS10 NOP58 OLA1 OXA1L PKIG PPA1 RHOJ RNF38 SQOR TAB2 TEK
UTRN VPS29

Genes annotated directly: confidence 2, Aarhus; Array | confidence 1, FAANG (84):
EPB41 LTBP2 ELF1 MSRB3 GLG1 TCF4 VEGFA WWTR1 CRLF3 LAMC1 EXOSC7 CYP4V2 DLC1 EDNRB HSD17B8 YPEL5 NRAS CITED2 TNS3 SEL1L RNF4 VPS4B CMKLR1 MDH2 JOSD1
BPNT2 TACC1 HIPK1 PICALM ARNT MPZL1 EFR3A SORT1 FOXK2 ELN CDIPT FUBP1 TBXAS1 DCAF7 CRIM1 NELFCD PPP1R2 DDOST IGF1R IST1 SF3A1 OLFML2A CYTH1 AKAP13 RMND5A
SMARCA2 NPTN YAP1 MLEC ABHD2 SMPDL3A SRSF11 PRKAR2B STK17B WIPF1 LARP1 EXOC2 FYCO1 CYB5B TBX3 PSME3 AGPS WNK1 ATP2A3 CD3D PDE4B SPOCK2 CXCL12 GPAT4 GNA13
WDR82 MRC1 DDR1 ARHGAP35 MTDH TBX4 SRSF3 EIF4EBP2 ACVR1

Genes annotated directly: confidence 1, Aarhus; FAANG | confidence 2, Array (381):
ARFGAP3 VCAN PPARG RYK STAU2 TBL1XR1 CD84 TRAK2 ATAT1 DOCK8 ADGRG1 OGA C5orf51 LOC100127131 UBE2J1 FOXN3 CCND2 RYBP ABCG2A NEDD4L DAB2 GRK3 ARHGAP5 DCP1A TNKS2
RAB23 CYFIP2 DLG5 SLK ARL15 LIX1L EIF4E3 SLAIN2 QRICH1 GATAD2B SERTAD2 CILK1 MED13 PRRC2C PEAK1 CCDC186 ANKRD17 LIMD1 ACTR10 EIF4G3 PUM1 RC3H2 HMGN4 ATAD1 ATP2B4
CYLD USP24 UBA3 C16orf72 PXK LGALS8 GOSR1 PUM2 ERCC3 ATXN1 ETV6 GABBR1 ATXN2 COL5A1 PSMA4 XPC RFX7 BMP4 ZC3H13 STRN UQCRC2 FHIP2A PHF20L1 ADNP EXOC4
ANKRD44 CD86 USP25 BCAS3 BTBD3 FBN1 ANKIB1 RCSD1 TSC22D1 ARFGEF2 TP53INP1 NSD3 YEATS2 TENT5C LXN AGFG1 PPM1B CDS2 PDE8A TUBG2 RALGAPB MLLT10 ANTXR1 CSNK2A2 EXOC1
PPP3CB OSBPL3 SCARB1 EI24 TNC BAZ2B FOXO1 HIP1 CDC45 PPP1R12A FNDC3B CBL GUCY1B1 A0A287BDP1_PIG BANK1 ABI3BP PIK3C2A IFIT5 RBMS2 DAAM2 SMIM11 VPS36 DPP4 GLTP GOT2
ASH1L PTPRK DLG1 LUZP1 VGLL3 KDM2A DROSHA SRPK1 CFLAR LRRC28 BUB3 ZBTB44 SLC29A1 SPATA18 FEM1B EPRS1 KMT2A NISCH PTPN12 NKTR PLA2G7 I3L7K4_PIG TRAPPC6B FBXO21 RGS4
RAE1 KMO CUL3 FRY PLXNC1 EMC4 TEAD1 SP1 ADAM19 KLHL24 NEO1 H1-3 BAZ1B PKN2 MAN1A2 NCOA6 UVRAG EBF1 SNAI2 BMPR1A PLEKHA3 ARRDC4 YWHAG FMOD PPP3CA
RUBCN CDH13 MICU2 PRKAR2A MET ERP44 PTPRS MED6 KIFBP TMEM116 ARHGEF26 HDAC1 ITPR2 CCDC25 SMAD4 CPSF3 GNG2 LMBRD2 FLT1 TBX5 AP1G1 SYTL2 MANEA ARL6IP6 SEMA3C
SNRK LOC110255360 SP3 NUFIP2 ZZEF1 PTBP3 SRF MEF2D FRMD4B MEX3C ANKRD12 FRYL MED13L PIK3AP1 AIMP1 ATP11B NID1 FAM171A1 NF1 SKP2 ABCC9 THRA B4GALT1 ATF7IP DDR2
ATF6 SYNJ2BP ENPP4 CNIH4 R3HDM2 ATP13A3 ABLIM1 CSNK2A1 SGCD CREB3L2 TUT4 HHIP SPRED1 APBB2 RAPH1 NOTCH2 SEPTIN11 HMBOX1 FUT8 CDC27 PTPN13 CNOT6L UBR4 ADAMTS9 NFIB
VPS26A PDE5A ABCE1 LRP6 BRAF CNOT8 MYOF SUPT20H TUBA4A KIT CACUL1 MMADHC CLINT1 SH2B3 TPR HHEX TC2N RBMS1 ADGRG6 LIFR ADGRA2 CPNE3 RPRD2 MEF2A OAS2
MKLN1 KLF5 ALG11 TPST1 PIAS1 SUZ12 RAB18 SYNE1 TET2 SLIT2 KLHL28 NCOA1 KCNJ8 PPT2 MRPL17 PRKD3 ARHGAP31 ROBO1 LYST ZNF652 NCOA2 AMOTL1 ZC3HAV1 TMEM131 NIBAN1
UBAP2 PIK3C3 GAB1 IGFBP5 LMO7 LPCAT3 SLC30A9 MAPRE2 ARID2 MICAL2 FLRT3 TLR2 PRKCQ NR2F2 MAPK1IP1L ODF2 FRS2 TRAK1 BIRC6 MTUS1 PDGFRA SHOC2 PFN2 GFPT1 DAAM1
TCF7L2 BTBD7 CELF2 CLOCK ATP2B1 TLE4 CNOT1 ZFHX3 ITGA9 LIMA1 NUDT4 CDC73 SLC7A7 TRIOBP KLHL9 PLA2G1B CHIC2 CHP1 PBX1 ZEB2 NR2C2 NCOA3 POLDIP3 ATP6V1A ITGA8
TBC1D5 CPED1 UBE2K RC3H1 KCMF1 KREMEN1 FBXL20 STIM1 GPCPD1 ERGIC2 STAM2 JMJD1C CUL1 UBE4A MYO9A FOXO3 SYNPO2 ACOX1 LRCH1 TAF2 CLDN11 RNF13 FGFR2 SOS2 PRP4K
CD2 ATXN3 PAK2 CCSER2 CCAR1 SCD5

Genes annotated directly: confidence 0, Aarhus | confidence 1, Array (55):
- AFF2 (ALF transcription elongation factor 2)

Identifier: BTO:0000763
Parent terms: is a respiratory system
